Organism: Rattus norvegicus
Source: Gene Ontology annotations
Aspect: biological process
Evidence codes: IEA electronic annotation; ISO sequence orthology

Genes annotated directly (3):
- Appl1 (adaptor protein, phosphotyrosine interacting with PH domain and leucine zipper 1): involved in, IEA; ISO
- Appl2 (adaptor protein, phosphotyrosine interacting with PH domain and leucine zipper 2): involved in, IEA; ISO
- Pik3r1 (phosphoinositide-3-kinase regulatory subunit 1): involved in, ISO

Further genes annotated to more specific terms (33):
Acod1, Bpifb1, Cd14, Cd36, Cd36l1, Dab2ip, F2rl1, Hmgb1, Ifi35, Lbp, LOC134486712, Ltf, Lyn, Mfhas1, Mir140, Mir200b, Mir200c, Mir20a, Mir708, Ninj1, Nr1d1, Nr1h3, Peli1, Ptpn22, Rab7b,
Sqstm1, Tax1bp1, Ticam2, Tirap, Trem2, Trim32, Wdfy1, Znrf1

GO term: regulation of toll-like receptor 4 signaling pathway
Any process that modulates the frequency, rate, or extent of toll-like receptor 4 signaling pathway.
Identifier: GO:0034143
Synonyms: regulation of TLR4 signaling pathway; regulation of toll-like receptor 4 signalling pathway
Parent terms: is a regulation of pattern recognition receptor signaling pathway
Regulates: regulates toll-like receptor 4 signaling pathway
Child terms with annotated genes: negative regulation of toll-like receptor 4 signaling pathway (17); positive regulation of toll-like receptor 4 signaling pathway (18)
